# antimicrobial humoral immune response mediated by antimicrobial peptide

Organism: Homo sapiens
Source: Harmonizome dataset GO Biological Process Annotations 2025
Set type: biological process
Association: gene-biological process associations from curated gene annotations
Measurement: association by literature curation

Genes (117):
- ADM (adrenomedullin)
- ANG (angiogenin)
- APP (amyloid beta precursor protein)
- B2M (beta-2-microglobulin)
- BPI (bactericidal permeability increasing protein)
- BPIFA1 (BPI fold containing family A member 1)
- CALCA (calcitonin related polypeptide alpha)
- CCL1 (C-C motif chemokine ligand 1)
- CCL11 (C-C motif chemokine ligand 11)
- CCL13 (C-C motif chemokine ligand 13)
- CCL14 (C-C motif chemokine ligand 14)
- CCL15 (C-C motif chemokine ligand 15)
- CCL16 (C-C motif chemokine ligand 16)
- CCL17 (C-C motif chemokine ligand 17)
- CCL18 (C-C motif chemokine ligand 18)
- CCL19 (C-C motif chemokine ligand 19)
- CCL2 (C-C motif chemokine ligand 2)
- CCL20 (C-C motif chemokine ligand 20)
- CCL21 (C-C motif chemokine ligand 21)
- CCL22 (C-C motif chemokine ligand 22)
- CCL23 (C-C motif chemokine ligand 23)
- CCL24 (C-C motif chemokine ligand 24)
- CCL25 (C-C motif chemokine ligand 25)
- CCL26 (C-C motif chemokine ligand 26)
- CCL27 (C-C motif chemokine ligand 27)
- CCL28 (C-C motif chemokine ligand 28)
- CCL3 (C-C motif chemokine ligand 3)
- CCL3L1 (C-C motif chemokine ligand 3 like 1)
- CCL4 (C-C motif chemokine ligand 4)
- CCL4L1 (C-C motif chemokine ligand 4 like 1)
- CCL5 (C-C motif chemokine ligand 5)
- CCL7 (C-C motif chemokine ligand 7)
- CCL8 (C-C motif chemokine ligand 8)
- CHAMP1 (chromosome alignment maintaining phosphoprotein 1)
- CPAMD8 (C3 and PZP like alpha-2-macroglobulin domain containing 8)
- CX3CL1 (C-X3-C motif chemokine ligand 1)
- CXCL1 (C-X-C motif chemokine ligand 1)
- CXCL10 (C-X-C motif chemokine ligand 10)
- CXCL11 (C-X-C motif chemokine ligand 11)
- CXCL12 (C-X-C motif chemokine ligand 12)
- CXCL13 (C-X-C motif chemokine ligand 13)
- CXCL14 (C-X-C motif chemokine ligand 14)
- CXCL2 (C-X-C motif chemokine ligand 2)
- CXCL3 (C-X-C motif chemokine ligand 3)
- CXCL5 (C-X-C motif chemokine ligand 5)
- CXCL6 (C-X-C motif chemokine ligand 6)
- CXCL8 (C-X-C motif chemokine ligand 8)
- CXCL9 (C-X-C motif chemokine ligand 9)
- DCD (dermcidin)
- DEFA1 (defensin alpha 1)
- DEFA3 (defensin alpha 3)
- DEFA4 (defensin alpha 4)
- DEFA5 (defensin alpha 5)
- DEFA6 (defensin alpha 6)
- DEFB1 (defensin beta 1)
- DEFB103A (defensin beta 103A)
- DEFB118 (defensin beta 118)
- DEFB126 (defensin beta 126)
- DEFB127 (defensin beta 127)
- DEFB130A (defensin beta 130A)
- DEFB131A (defensin beta 131A)
- DEFB4A (defensin beta 4A)
- DMBT1 (deleted in malignant brain tumors 1)
- FAM3A (FAM3 metabolism regulating signaling molecule A)
- FAU (FAU ubiquitin like and ribosomal protein S30 fusion)
- GALP (galanin like peptide)
- GAPDH (glyceraldehyde-3-phosphate dehydrogenase)
- GNLY (granulysin)
- H2BC11 (H2B clustered histone 11)
- H2BC12 (H2B clustered histone 12)
- H2BC12L (H2B clustered histone 12 like)
- H2BC21 (H2B clustered histone 21)
- H2BC4 (H2B clustered histone 4)
- HAMP (hepcidin antimicrobial peptide)
- HMGN2 (high mobility group nucleosomal binding domain 2)
- HTN1 (histatin 1)
- HTN3 (histatin 3)
- KNG1 (kininogen 1)
- KRT6A (keratin 6A)
- LEAP2 (liver enriched antimicrobial peptide 2)
- LGALS3 (galectin 3)
- LTF (lactotransferrin)
- MUC7 (mucin 7, secreted)
- NPPB (natriuretic peptide B)
- NPY (neuropeptide Y)
- NTS (neurotensin)
- PF4 (platelet factor 4)
- PF4V1 (platelet factor 4 variant 1)
- PGLYRP1 (peptidoglycan recognition protein 1)
- PGLYRP3 (peptidoglycan recognition protein 3)
- PGLYRP4 (peptidoglycan recognition protein 4)
- PLA2G1B (phospholipase A2 group IB)
- POMC (proopiomelanocortin)
- PPBP (pro-platelet basic protein)
- REG1A (regenerating family member 1 alpha)
- REG1B (regenerating family member 1 beta)
- REG3A (regenerating family member 3 alpha)
- REG3G (regenerating family member 3 gamma)
- RNASE3 (ribonuclease A family member 3)
- RNASE6 (ribonuclease A family member 6)
- RNASE7 (ribonuclease A family member 7)
- ROMO1 (reactive oxygen species modulator 1)
- RPL30 (ribosomal protein L30)
- RPL39 (ribosomal protein L39)
- RPS19 (ribosomal protein S19)
- S100A12 (S100 calcium binding protein A12)
- S100A7 (S100 calcium binding protein A7)
- S100A9 (S100 calcium binding protein A9)
- SEMG1 (semenogelin 1)
- SLC48A1 (solute carrier family 48 member 1)
- SPAG11B (sperm associated antigen 11B)
- TAC1 (tachykinin precursor 1)
- TOR2A (torsin family 2 member A)
- TSLP (thymic stromal lymphopoietin)
- TTF2 (transcription termination factor 2)
- XCL1 (X-C motif chemokine ligand 1)
- XCL2 (X-C motif chemokine ligand 2)

Link: http://amigo.geneontology.org/amigo/term/GO:0061844
